Organism: Homo sapiens
Source: DisGeNET, all sources
Class: Finding

Score 0.1 to 0.3 (85):
- ACTA1 (actin alpha 1, skeletal muscle)
- BIN1 (bridging integrator 1)
- SLC25A4 (solute carrier family 25 member 4)
- ASAH1 (N-acylsphingosine amidohydrolase 1)
- CHAT (choline O-acetyltransferase)
- CHRNA1 (cholinergic receptor nicotinic alpha 1 subunit)
- CHRNE (cholinergic receptor nicotinic epsilon subunit)
- CNTN1 (contactin 1)
- COL6A1 (collagen type VI alpha 1 chain)
- COL6A2 (collagen type VI alpha 2 chain)
- COL6A3 (collagen type VI alpha 3 chain)
- COX6B1 (cytochrome c oxidase subunit 6B1)
- COX8A (cytochrome c oxidase subunit 8A)
- COX10 (cytochrome c oxidase assembly factor heme A:farnesyltransferase COX10)
- CRYAB (crystallin alpha B)
- DES (desmin)
- DNM2 (dynamin 2)
- EMD (emerin)
- ERBB4 (erb-b2 receptor tyrosine kinase 4)
- FHL1 (four and a half LIM domains 1)
- GAA (alpha glucosidase)
- GFPT1 (glutamine--fructose-6-phosphate transaminase 1)
- GLE1 (GLE1 RNA export mediator)
- ITGA7 (integrin subunit alpha 7)
- LAMA2 (laminin subunit alpha 2)
- LMNA (lamin A/C)
- MPZ (myelin protein zero)
- MT-TL1 (mitochondrially encoded tRNA leucine 1 (UUA/G))
- MT-TL2 (mitochondrially encoded tRNA leucine 2 (CUN))
- MT-TN (mitochondrially encoded tRNA asparagine)
- MT-TS1 (mitochondrially encoded tRNA serine 1 (UCN))
- MYF6 (myogenic factor 6)
- MYH7 (myosin heavy chain 7)
- MYL1 (myosin light chain 1)
- MYL2 (myosin light chain 2)
- NEB (nebulin)
- POLG (DNA polymerase gamma, catalytic subunit)
- RYR1 (ryanodine receptor 1)
- SCO1 (synthesis of cytochrome C oxidase 1)
- SFTPC (surfactant protein C)
- TK2 (thymidine kinase 2)
- TNNT1 (troponin T1, slow skeletal type)
- TPI1 (triosephosphate isomerase 1)
- TPM2 (tropomyosin 2)
- TPM3 (tropomyosin 3)
- TTN (titin)
- UBA1 (ubiquitin like modifier activating enzyme 1)
- COLQ (collagen like tail subunit of asymmetric acetylcholinesterase)
- CDK13 (cyclin dependent kinase 13)
- SUCLA2 (succinate-CoA ligase ADP-forming subunit beta)
- AIFM1 (apoptosis inducing factor mitochondria associated 1)
- HACD1 (3-hydroxyacyl-CoA dehydratase 1)
- TRIP4 (thyroid hormone receptor interactor 4)
- MATR3 (matrin 3)
- KLHL41 (kelch like family member 41)
- FASTKD2 (FASTK mitochondrial RNA regulator 2)
- SYNE2 (spectrin repeat containing nuclear envelope protein 2)
- BICD2 (BICD cargo adaptor 2)
- SYNE1 (spectrin repeat containing nuclear envelope protein 1)
- TARDBP (TAR DNA binding protein)
- CHMP2B (charged multivesicular body protein 2B)
- TOR1AIP1 (torsin 1A interacting protein 1)
- LRP12 (LDL receptor related protein 12)
- RRM2B (ribonucleotide reductase regulatory TP53 inducible subunit M2B)
- YARS2 (tyrosyl-tRNA synthetase 2)
- TACO1 (translational activator of cytochrome c oxidase I)
- CCDC174 (coiled-coil domain containing 174)
- MAP3K20 (mitogen-activated protein kinase kinase kinase 20)
- LMOD3 (leiomodin 3)
- SELENON (selenoprotein N)
- PLEKHG5 (pleckstrin homology and RhoGEF domain containing G5)
- MTMR14 (myotubularin related protein 14)
- TMEM43 (transmembrane protein 43)
- SPG11 (SPG11 vesicle trafficking associated, spatacsin)
- POMK (protein O-mannose kinase)
- COA8 (cytochrome c oxidase assembly factor 8)
- MYPN (myopalladin)
- ORAI1 (ORAI calcium release-activated calcium modulator 1)
- COX14 (cytochrome c oxidase assembly factor COX14)
- MGME1 (mitochondrial genome maintenance exonuclease 1)
- COX20 (cytochrome c oxidase assembly factor COX20)
- RNASEH1 (ribonuclease H1)
- DOK7 (docking protein 7)
- KBTBD13 (kelch repeat and BTB domain containing 13)
- PET100 (PET100 cytochrome c oxidase chaperone)

Disease: Respiratory insufficiency due to muscle weakness
UMLS: C3806467
